adaptive immune response based on somatic recombination of immune receptors built from immunoglobulin superfamily domains
Macaca mulatta, Gene Ontology annotations

An immune response mediated by lymphocytes expressing specific receptors for antigen produced through a somatic diversification process that includes somatic recombination of germline gene segments encoding immunoglobulin superfamily domains. Recombined receptors for antigen encoded by immunoglobulin superfamily domains include T cell receptors and immunoglobulins (antibodies) produced by B cells. The first encounter with antigen elicits a primary immune response that is slow and not of great magnitude. T and B cells selected by antigen become activated and undergo clonal expansion. A fraction of antigen-reactive T and B cells become memory cells, whereas others differentiate into effector cells. The memory cells generated during the primary response enable a much faster and stronger secondary immune response upon subsequent exposures to the same antigen (immunological memory). An example of this is the adaptive immune response found in Mus musculus.

Identifier: GO:0002460
Parent terms: is a adaptive immune response
Child terms with annotated genes: T cell mediated immunity (19); tolerance induction dependent upon immune response (2); germinal center formation (2); B cell mediated immunity (82); T-helper 1 type immune response (11); T-helper 17 type immune response (11); adaptive immune memory response involving T cells and B cells (1); primary adaptive immune response involving T cells and B cells (1)
Aspect: biological process
Evidence codes: IEA electronic annotation

Genes annotated directly (1):
- TGFB1 (transforming growth factor beta 1): involved in, IEA

Further genes annotated to more specific terms (123):
C1QC, A0A5F8ATP7, C5, TMEM98, A0A5F8AK35, A0A5F7ZK07, CD70, A0A5F8AL51, SEMA4A, FCER2, A0A5F7ZT89, IL9R, A0A5F7ZKJ6, BATF, A0A5F8AHQ4, STAT4, IGLL1, SPN, A0A0B4J1D2, VAMP8, A0A5F7ZYH7, A0A5F7Z831, CD8A, A0A5F7ZVF3, MYO1G,
H9H2S9, IRF4, IL6, STX11, CD40LG, ENTPD7, PHB1, IL2RB, STXBP2, FCGR1A, H9H5G1, FCGR2A, A0A1D5Q4P2, A0A5F8ABZ4, A0A1D5Q4U0, A0A5F7ZPD6, EMP2, CARD9, CTSC, H9H4Y2, IL10, A0A5F8AKA0, A0A5F8A442, A0A5F8AGS5, A0A5F7ZGG3,
A0A5F7ZSD1, MSH2, ZBTB46, C1QB, A0A5F8A587, A0A5F7ZPE0, A0A5F7ZIK9, H9H2V9, C4BPA, ZP3, C1S, FCRLB, AIRE, A0A5F8A5J1, SANBR, A0A5F7ZLX2, A0A1D5QWN5, CR2, A0A5F8APD5, FCGR3, MTOR, A0A5F8AD54, EXOSC3, CSF2RB, BACH2,
A0A5F8AH97, A0A5F8A8G1, KLHL6, A0A5F7ZWI2, RORA, F7GMK4, A0A5F8A5V0, LOC106999628, TBX21, CR1, A0A5F7ZBK1, A0A5F8AF16, A0A5F7ZX70, CD19, NXPE3, ADAM17, FCER1A, JAG1, BTN3A3, CD40, H9H523, A0A1D5QG59, A0A5F7ZCW9, IL18, A0A5F7ZNN1,
A0A5F8AD47, STAT3, A0A1D5Q6P8, F7HL06, drb1, PRF1, A0A5F8AB97, FCER1G, SNAP23, IL18BP, A0A5F7ZFP0, CD46, A0A5F7ZUR1, F6QQP0, SLAMF6, CD81, TRAF3IP2, A0A5F8ADS5, CTSH, NBN, PCYT1A, CR1L, NOTCH1
